Organism: Homo sapiens
Source: Enrichr library Metabolomics Workbench Metabolites 2022
Set type: enzymes and proteins linked to a metabolite
Resource: https://www.metabolomicsworkbench.org/

Genes (19):
- GSTA2 (glutathione S-transferase alpha 2)
- GSTA4 (glutathione S-transferase alpha 4)
- GSTM3 (glutathione S-transferase mu 3)
- GSTM2 (glutathione S-transferase mu 2)
- MGST1 (microsomal glutathione S-transferase 1)
- GSTO1 (glutathione S-transferase omega 1)
- GSTT2B (glutathione S-transferase theta 2B)
- MGST3 (microsomal glutathione S-transferase 3)
- MGST2 (microsomal glutathione S-transferase 2)
- HPGDS (hematopoietic prostaglandin D synthase)
- GSTT2 (glutathione S-transferase theta 2 (gene/pseudogene))
- GSTP1 (glutathione S-transferase pi 1)
- GSTM5 (glutathione S-transferase mu 5)
- GSTA5 (glutathione S-transferase alpha 5)
- GSTO2 (glutathione S-transferase omega 2)
- GSTM1 (glutathione S-transferase mu 1)
- GSTM4 (glutathione S-transferase mu 4)
- GSTT1 (glutathione S-transferase theta 1)
- GSTA3 (glutathione S-transferase alpha 3)

Gene set: S-(Formylmethyl)glutathione
